Set: regulation of synapse structural plasticity
Species: Homo sapiens
Database: Harmonizome dataset GO Biological Process Annotations 2015
Description: Any process that modulates the frequency, rate or extent of synapse structural plasticity. Synapse structural plasticity is a type of cytoskeletal remodeling; this remodeling is induced by stimuli that can lead to long term potentiation and it can be activity-dependent or -independent. Examples of cytoskeletal changes include the formation of new spines and increase in spine size; this can be accompanied by the insertion of greater numbers of glutamate (or other neurotransmitter) receptors into the post-synaptic membrane. (Gene Ontology, GO_0051823)
Link: http://amigo.geneontology.org/amigo/term/GO:0051823
Set type: biological process

Genes (8):
FRMPD4 DRD2 CDC42 CAMK2B CTNNA2 NCAN SHANK3 CAMK1
